Organism: Homo sapiens
Source: MSigDB 2026.2.Hs, WikiPathways

Members (29):
ACE, ACE2, AGT, AGTR1, AGTR2, BDKRB1, BDKRB2, CPN1, CYP24A1, CYP3A4, F12, IL1A, IL1B, KLK1, KLKB1, KNG1, MAPK1, NFKB1, NOS1, NOS3, NPR1, PRKG1, REN, RHOA, ROCK1,
SERPINE1, SERPING1, TNF, VDR

Set: WP_RENIN_ANGIOTENSIN_SYSTEM_AND_BRADYKININ_PATHWAYS_IN_COVID_19
Renin Angiotensin System and Bradykinin pathways in COVID 19
Exact source: WP4969
